microRNA set: APLF
Species: Homo sapiens
Database: miEAA, miRTarBase mature

microRNAs (6):
- hsa-miR-196a-3p
- hsa-miR-3065-5p
- hsa-miR-3613-3p
- hsa-miR-4708-3p
- hsa-miR-4724-5p
- hsa-miR-6809-5p
